Gene set: ALANINE TRANSAMINASE LEVELS
Species: Homo sapiens
Database: Enrichr library GWAS Catalog 2025
Set type: genes mapped to variants associated with a trait
Resource: https://www.ebi.ac.uk/gwas

Genes (31):
- PANX1 (pannexin 1)
- TECTB (tectorin beta)
- KLHL8 (kelch like family member 8)
- ZNF713 (zinc finger protein 713)
- GPAM (glycerol-3-phosphate acyltransferase, mitochondrial)
- ABCB4 (ATP binding cassette subfamily B member 4)
- SERPINA1 (serpin family A member 1)
- DLG5 (discs large MAGUK scaffold protein 5)
- ABCB11 (ATP binding cassette subfamily B member 11)
- CUX2 (cut like homeobox 2)
- S1PR2 (sphingosine-1-phosphate receptor 2)
- SHROOM3 (shroom family member 3)
- CYP2A6 (cytochrome P450 family 2 subfamily A member 6)
- KDM4C (lysine demethylase 4C)
- PIK3AP1 (phosphoinositide-3-kinase adaptor protein 1)
- PNPLA3 (patatin like domain 3, 1-acylglycerol-3-phosphate O-acyltransferase)
- MSL2 (MSL complex subunit 2)
- STRN (striatin)
- AKNA (AT-hook transcription factor)
- CPS1 (carbamoyl-phosphate synthase 1)
- SEPTIN14 (septin 14)
- EFHD1 (EF-hand domain family member D1)
- ZNF827 (zinc finger protein 827)
- GLDC (glycine decarboxylase)
- FADS1 (fatty acid desaturase 1)
- MRPL4 (mitochondrial ribosomal protein L4)
- PCCB (propionyl-CoA carboxylase subunit beta)
- TRIB1 (tribbles pseudokinase 1)
- TM4SF4 (transmembrane 4 L six family member 4)
- MAP3K1 (mitogen-activated protein kinase kinase kinase 1)
- JAZF1 (JAZF zinc finger 1)
